Organism: Homo sapiens
Source: miEAA, NPInter mature

microRNAs (12):
hsa-miR-365a-3p, hsa-miR-204-3p, hsa-miR-452-3p, hsa-miR-892c-3p, hsa-miR-501-3p, hsa-miR-22-3p, hsa-miR-1197, hsa-miR-365b-3p, hsa-miR-211-3p, hsa-miR-1251-5p, hsa-miR-155-3p, hsa-miR-502-5p

microRNA set: RP11-538P18.2
